Organism: Rattus norvegicus
Source: Gene Ontology annotations
Aspect: biological process
Evidence codes: IDA direct assay; IEA electronic annotation; IEP expression pattern; IMP mutant phenotype; ISO sequence orthology; ISS sequence or structural similarity

Genes annotated directly (31):
- Adcy7 (adenylate cyclase 7): involved in, IEA; ISO
- Apoe (apolipoprotein E): involved in, IEP PMID:17478430
- Birc5 (baculoviral IAP repeat-containing 5): involved in, IEP PMID:20610854
- Ccl5 (C-C motif chemokine ligand 5): involved in, IEP PMID:19828633
- Ccl7 (C-C motif chemokine ligand 7): involved in, IDA PMID:12235260
- Cybb (cytochrome b-245 beta chain): involved in, IEP PMID:26079697
- Dnmt3a (DNA methyltransferase 3 alpha): involved in, IEP PMID:24117907
- Drd2 (dopamine receptor D2): involved in, IEP PMID:28710248
- Glra1 (glycine receptor, alpha 1): involved in, ISS; ISO
- Glra2 (glycine receptor, alpha 2): involved in, ISO
- Glra3 (glycine receptor, alpha 3): involved in, IDA PMID:23895467
- Kcnmb1 (potassium calcium-activated channel subfamily M regulatory beta subunit 1): involved in, IDA PMID:19616547
- Kif5a (kinesin family member 5A): involved in, IEP PMID:25022897
- L1cam (L1 cell adhesion molecule): involved in, IEP PMID:21884525
- Mir7b (microRNA 7b): involved in, IMP PMID:28710248
- Ncam1 (neural cell adhesion molecule 1): involved in, IDA PMID:10936176; IEP PMID:16207289
- Oprl1 (opioid related nociceptin receptor 1): involved in, IMP PMID:16788074
- Pnoc (prepronociceptin): involved in, IMP PMID:16788074
- Ppp2ca (protein phosphatase 2 catalytic subunit alpha): involved in, IEP PMID:20224005
- Prkaa1 (protein kinase AMP-activated catalytic subunit alpha 1): involved in, IEP PMID:20164678
- Prl (prolactin): involved in, IEP PMID:28710248
- Pten (phosphatase and tensin homolog): involved in, IDA PMID:12700235
- Rps6 (ribosomal protein S6): involved in, IDA PMID:15530665
- Slc23a2 (solute carrier family 23 member 2): involved in, IEP PMID:27085842
- Sod2 (superoxide dismutase 2): involved in, IEP PMID:19703426
- Spi1 (Spi-1 proto-oncogene): involved in, IEP PMID:16272341
- Sptbn2 (spectrin, beta, non-erythrocytic 2): involved in, IEP PMID:12411436
- Ugt1a1 (UDP glucuronosyltransferase family 1 member A1): involved in, IEP PMID:11412396
- Ugt1a5 (UDP glucuronosyltransferase family 1 member A5): involved in, IEP PMID:11412396
- Ugt2b1 (UDP glucuronosyltransferase 2 family, polypeptide B1): involved in, IEP PMID:11412396
- Ugt2b15 (UDP glucuronosyltransferase family 2 member B15): involved in, IEP PMID:11412396

Genes annotated directly: acts upstream of or within, ISO (18):
- Prkce (protein kinase C, epsilon)
- Mir10a (microRNA 10a)
- Mir9-2 (microRNA 9-2)
- Mir152 (microRNA 152)
- Mir339 (microRNA 339)
- Mir10b (microRNA 10b)
- Mir145 (microRNA 145)
- Mir200a (microRNA 200a)
- Mir30e (microRNA 30e)
- Mir9-3 (microRNA 9-3)
- Hoxa1 (homeobox A1)
- Mir9-1 (microRNA 9-1)
- Itpr2 (inositol 1,4,5-trisphosphate receptor, type 2)
- Tp53inp1 (tumor protein p53 inducible nuclear protein 1)
- Mir496 (microRNA 496)
- Mir154 (microRNA 154)
- Mir30a (microRNA 30a)
- Mir296 (microRNA 296)

Shown not to apply (1):
- L1cam : involved in, IEP PMID:18926887

GO term: cellular response to ethanol
Any process that results in a change in state or activity of a cell (in terms of movement, secretion, enzyme production, gene expression, etc.) as a result of an ethanol stimulus.
Identifier: GO:0071361
Parent terms: is a response to ethanol; is a cellular response to alcohol
